adrenomedullin binding
Macaca mulatta, Gene Ontology annotations

Binding to adrenomedullin (AM).

Identifier: GO:1990409
Synonyms: AM binding
Parent terms: is a calcitonin family binding
Aspect: molecular function
Evidence codes: IEA electronic annotation

Genes annotated directly (2):
- RAMP2 (receptor activity modifying protein 2): enables, IEA
- CALCRL (calcitonin receptor like receptor): enables, IEA
